cysteine-S-conjugate beta-lyase activity
Homo sapiens, Gene Ontology annotations

Catalysis of the reaction: S-substituted L-cysteine + H2O = a thiol + NH4+ + pyruvate.

Identifier: GO:0047804
Synonyms: cysteine-S-conjugate b-lyase activity
Parent terms: is a carbon-sulfur lyase activity
Aspect: molecular function
Evidence codes: IDA direct assay; IEA electronic annotation; ISS sequence or structural similarity

Genes annotated directly (2):
- KYAT1 (kynurenine aminotransferase 1): enables, IDA PMID:7883047; IEA
- KYAT3 (kynurenine aminotransferase 3): enables, IEA; ISS
